Organism: Homo sapiens
Source: Enrichr library Reactome 2022
Set type: genes taking part in a curated pathway
Resource: https://reactome.org/download-data

Genes (182):
ACTN2, ADCY1, ADCY2, ADCY4, ADCY5, ADCY6, ADCY7, ADCY8, ADCY9, AKAP5, AP2A1, AP2A2, AP2B1, AP2M1, AP2S1, APBA1, ARHGEF7, ARHGEF9, CACNG2, CACNG3, CACNG4, CACNG8, CALM1, CAMK1, CAMK2A,
CAMK2B, CAMK2D, CAMK2G, CAMK4, CAMKK1, CAMKK2, CASK, CHRFAM7A, CHRNA1, CHRNA2, CHRNA3, CHRNA4, CHRNA5, CHRNA6, CHRNA9, CHRNB2, CHRNB3, CHRNB4, CHRND, CHRNE, CHRNG, CREB1, DLG1, EPB41L1, ERBB4,
GABBR2, GABRA1, GABRA2, GABRA3, GABRA4, GABRA5, GABRA6, GABRB1, GABRB2, GABRB3, GABRG2, GABRG3, GABRQ, GABRR1, GABRR2, GABRR3, GIT1, GLRA1, GLRA2, GLRA3, GLRB, GNAI1, GNAI2, GNAI3, GNAL,
GNAT3, GNB1, GNB2, GNB3, GNB4, GNB5, GNG10, GNG11, GNG12, GNG13, GNG2, GNG3, GNG4, GNG5, GNG7, GNG8, GNGT1, GNGT2, GPRIN1, GRIA1, GRIA2, GRIA3, GRIA4, GRIK1, GRIK3,
GRIK4, GRIK5, GRIN2A, GRIN2B, GRIN2C, GRIN2D, GRIN3A, GRIN3B, GRIP2, HRAS, HTR3A, HTR3B, HTR3C, HTR3D, HTR3E, KCNJ10, KCNJ12, KCNJ15, KCNJ16, KCNJ2, KCNJ3, KCNJ4, KCNJ5, KCNJ6, KCNJ9,
KIF17, KPNA2, LGALS12, LIN7A, LIN7B, LIN7C, LLGL1, LRRC7, MAPK1, MAPK3, MAPT, MDM2, MPP2, MPP3, MYO6, NBEA, NCALD, NEFL, NPTN, NRAS, NRG1, NRGN, NSF, PDPK1, PICK1,
PLCB1, PLCB2, PLCB3, PPM1E, PPM1F, PRKAA1, PRKAA2, PRKAB1, PRKAB2, PRKACB, PRKACG, PRKAG1, PRKAG2, PRKAG3, PRKAR1A, PRKAR1B, PRKAR2A, PRKAR2B, PRKCA, PRKCB, PRKCG, PRKX, RASGRF1, RASGRF2, RNASE1,
RPS6KA1, RPS6KA2, RPS6KA3, RPS6KA6, SRC, TSPAN7, UBD

Gene set: Neurotransmitter Receptors And Postsynaptic Signal Transmission R-HSA-112314
